Organism: Homo sapiens
Source: Enrichr library dbGaP
Set type: genes mapped to variants associated with a trait
Resource: http://www.ncbi.nlm.nih.gov/gap

Genes (9):
- TTC21B (tetratricopeptide repeat domain 21B)
- CTNND2 (catenin delta 2)
- NTRK3 (neurotrophic receptor tyrosine kinase 3)
- IKZF2 (IKAROS family zinc finger 2)
- PNPLA3 (patatin like domain 3, 1-acylglycerol-3-phosphate O-acyltransferase)
- TTLL7 (tubulin tyrosine ligase like 7)
- SLC7A11 (solute carrier family 7 member 11)
- NUP37 (nucleoporin 37)
- HECTD4 (HECT domain E3 ubiquitin protein ligase 4)

Gene list: Alanine Transaminase
